Organism: Rattus norvegicus
Source: Rat Genome Database disease ontology annotations
Evidence codes: ISO sequence orthology

Genes annotated directly (4):
- Ddx3x (DEAD-box helicase 3, X-linked): ISO from ClinVar PMID:25741868
- Npc1 (NPC intracellular cholesterol transporter 1): ISO from ClinVar PMID:28492532
- Ppp2r5c (protein phosphatase 2, regulatory subunit B', gamma): ISO from ClinVar PMID:25741868
- Utp20 (UTP20 small subunit processome component): ISO from ClinVar PMID:25741868

Disease: Night Terror
A disorder characterized by incomplete arousals from sleep associated with behavior suggesting extreme fright. This condition primarily affects children and young adults and the individual generally has no recall of the event. Episodes tend to occur during stage III or IV. SOMNAMBULISM is frequently associated with this condition. (Adams et al., Principles of Neurology, 6th ed, p391)
Identifier: DOID:9000966
Synonyms: Adult Night Terror; Adult Pavor Nocturnus; Childhood Night Terror; Childhood Pavor Nocturnus; Pavor Nocturnus; Primary Night Terror
Parent terms: is a Sleep Arousal Disorders
